Stem cell, Undefined, Rhabdomyosarcoma
Homo sapiens, CellMarker 2.0

Cell Ontology: CL:0000034
Papers: Aldehyde Dehydrogenase 1 (ALDH1) Is a Potential Marker for Cancer Stem Cells in Embryonal Rhabdomyosarcoma. PloS one 2015 (PMID 25915760)
Tissue: Undefined
Condition: Rhabdomyosarcoma

Marker genes (1):
- ALDH1A1 (aldehyde dehydrogenase 1 family member A1): reported as ALDH1; experiment (PMID 25915760)
